Set: STS
Species: Homo sapiens
Database: Enrichr library BioPlex 2017
Set type: proteins that physically interact with the named protein or belong to its complex
Resource: http://bioplex.hms.harvard.edu/

Genes (21):
- ATP11C (ATPase phospholipid transporting 11C (ATP11C blood group))
- MBOAT7 (membrane bound acylglycerophosphatidylinositol O-acyltransferase MBOAT7)
- ZDHHC6 (zDHHC palmitoyltransferase 6)
- GOLGA5 (golgin A5)
- SUMF1 (sulfatase modifying factor 1)
- FUT8 (fucosyltransferase 8)
- LRRC8A (leucine rich repeat containing 8 VRAC subunit A)
- LMBR1 (limb development membrane protein 1)
- JAG2 (jagged canonical Notch ligand 2)
- ABCB8 (ATP binding cassette subfamily B member 8)
- GJA1 (gap junction protein alpha 1)
- SIDT2 (SID1 transmembrane family member 2)
- TBC1D22B (TBC1 domain family member 22B)
- RETREG2 (reticulophagy regulator family member 2)
- LYZL1 (lysozyme like 1)
- TMEM214 (transmembrane protein 214)
- CISD2 (CDGSH iron sulfur domain 2)
- GPHN (gephyrin)
- ALG9 (ALG9 alpha-1,2-mannosyltransferase)
- SLC30A1 (solute carrier family 30 member 1)
- CKAP4 (cytoskeleton associated protein 4)
